# Mitotic Metaphase and Anaphase

Organism: Homo sapiens
Source: Harmonizome dataset Reactome Pathways 2024
Set type: pathway
Association: protein-pathway associations from curated pathways
Measurement: association by literature curation

Genes (222):
ADRM1 AHCTF1 ANAPC1 ANAPC10 ANAPC11 ANAPC15 ANAPC16 ANAPC2 ANAPC4 ANAPC5 ANAPC7 ANKLE2 AURKB B9D2 BANF1 BIRC5 BUB1 BUB1B BUB3 CC2D1B CCNB1 CCNB2 CDC16 CDC20 CDC23
CDC26 CDC27 CDCA5 CDCA8 CDK1 CENPA CENPC CENPE CENPF CENPH CENPI CENPK CENPL CENPM CENPN CENPO CENPP CENPQ CENPS-CORT CENPT CENPU CHMP2A CHMP2B CHMP3 CHMP4A
CHMP4B CHMP4C CHMP6 CHMP7 CKAP5 CLASP1 CLASP2 CLIP1 DSN1 DYNC1H1 DYNC1I1 DYNC1I2 DYNC1LI1 DYNC1LI2 DYNLL1 DYNLL2 EMD ERCC6L ESPL1 FBXO5 HDAC8 INCENP IST1 ITGB3BP KIF18A
KIF2A KIF2B KIF2C KNL1 KNTC1 KPNB1 LBR LEMD2 LEMD3 LMNA LMNB1 MAD1L1 MAD2L1 MAPRE1 MIS12 NDC1 NDC80 NDE1 NDEL1 NSL1 NUDC NUF2 NUP107 NUP133 NUP155
NUP160 NUP188 NUP205 NUP35 NUP37 NUP43 NUP54 NUP58 NUP62 NUP85 NUP93 NUP98 PAFAH1B1 PDS5A PDS5B PLK1 PMF1 POM121 PPP1CC PPP2CA PPP2CB PPP2R1A PPP2R1B PPP2R2A PPP2R5A
PPP2R5B PPP2R5C PPP2R5D PPP2R5E PSMA1 PSMA2 PSMA3 PSMA4 PSMA5 PSMA6 PSMA7 PSMB1 PSMB2 PSMB3 PSMB4 PSMB5 PSMB6 PSMB7 PSMC1 PSMC2 PSMC3 PSMC4 PSMC5 PSMC6 PSMD1
PSMD11 PSMD12 PSMD13 PSMD14 PSMD2 PSMD3 PSMD6 PSMD7 PSMD8 PTTG1 RAD21 RAN RANBP2 RANGAP1 RCC1 RCC2 RPS27 RPS27A SEC13 SEH1L SEM1 SGO1 SGO2 SIRT2 SKA1
SKA2 SMC1A SMC3 SPAST SPC24 SPC25 SPDL1 STAG1 STAG2 SUMO1 TAOK1 TMPO TNPO1 TUBA1A TUBA1B TUBA1C TUBA3C TUBA3E TUBA4A TUBA4B TUBA8 TUBAL3 TUBB1 TUBB2A TUBB2B
TUBB3 TUBB4A TUBB4B TUBB6 TUBB8 TUBB8B UBA52 UBB UBC UBE2C UBE2D1 UBE2E1 UBE2I UBE2S VPS4A VRK1 VRK2 WAPL XPO1 ZW10 ZWILCH ZWINT

Link: https://reactome.org/PathwayBrowser/#/R-HSA-2555396
